# hsa-miR-3940-3p

Organism: Homo sapiens
Source: Harmonizome dataset TargetScan Predicted Conserved microRNA Targets
Set type: microRNA
Association: target gene-microRNA associations predicted using conserved miRNA seed sequences
Measurement: association by computational motif search

Genes (8):
INPPL1, MAFG, NCOR2, FBXL19, NRGN, VSIG8, ZNF609, ZBTB7B

Link: http://www.targetscan.org/cgi-bin/targetscan/vert_70/targetscan.cgi?mirg=hsa-miR-3940-3p
